Organism: Homo sapiens
Source: Probes & Drugs

Targets (99):
- CSF1R (colony stimulating factor 1 receptor): biochemical pActivity 5.8
- MARK4 (microtubule affinity regulating kinase 4): biochemical pActivity 6.4
- PDGFRB (platelet derived growth factor receptor beta): biochemical pActivity 5.79
- NEK2 (NIMA related kinase 2): biochemical pActivity 5.6
- PTK2 (protein tyrosine kinase 2): inhibitor; covalent; biochemical pActivity 8.26; cellular pActivity 8.17
- ITK (IL2 inducible T cell kinase): biochemical pActivity 6.6
- MAP4K5 (mitogen-activated protein kinase kinase kinase kinase 5): biochemical pActivity 5.3
- DAPK3 (death associated protein kinase 3): biochemical pActivity 7.0
- HCK (HCK proto-oncogene, Src family tyrosine kinase): biochemical pActivity 5.8
- PTK2B (protein tyrosine kinase 2 beta): inhibitor; biochemical pActivity 8.5
- NEK4 (NIMA related kinase 4): biochemical pActivity 6.5
- PRKD2 (protein kinase D2): biochemical pActivity 6.0
- CHEK2 (checkpoint kinase 2): biochemical pActivity 6.5
- FRK (fyn related Src family tyrosine kinase): biochemical pActivity 7.7
- DYRK4 (dual specificity tyrosine phosphorylation regulated kinase 4): biochemical pActivity 6.3
- ERBB4 (erb-b2 receptor tyrosine kinase 4): biochemical pActivity 7.1
- AURKA (aurora kinase A): biochemical pActivity 7.9
- CSNK2A1 (casein kinase 2 alpha 1): biochemical pActivity 7.0
- TNK2 (tyrosine kinase non receptor 2): biochemical pActivity 7.4
- HIPK2 (homeodomain interacting protein kinase 2): biochemical pActivity 6.5
- PRKAA1 (protein kinase AMP-activated catalytic subunit alpha 1): biochemical pActivity 6.1
- LCK (LCK proto-oncogene, Src family tyrosine kinase): biochemical pActivity 5.9
- MST1R (macrophage stimulating 1 receptor): biochemical pActivity 6.1
- FES (FES proto-oncogene, tyrosine kinase): biochemical pActivity 6.9
- CAMK2B (calcium/calmodulin dependent protein kinase II beta): biochemical pActivity 5.2
- LIMK1 (LIM domain kinase 1): biochemical pActivity 5.9
- MKNK2 (MAPK interacting serine/threonine kinase 2): biochemical pActivity 5.9
- DYRK1B (dual specificity tyrosine phosphorylation regulated kinase 1B): biochemical pActivity 6.1
- TSSK1B (testis specific serine kinase 1B): biochemical pActivity 5.8
- MAP3K10 (mitogen-activated protein kinase kinase kinase 10): biochemical pActivity 6.5
- EGFR (epidermal growth factor receptor): biochemical pActivity 6.88
- FLT1 (fms related receptor tyrosine kinase 1): biochemical pActivity 5.8
- RPS6KA3 (ribosomal protein S6 kinase A3): biochemical pActivity 6.3
- IRAK1 (interleukin 1 receptor associated kinase 1): biochemical pActivity 6.3
- PRKCG (protein kinase C gamma): biochemical pActivity 5.1
- CHEK1 (checkpoint kinase 1): biochemical pActivity 6.0
- TBK1 (TANK binding kinase 1): biochemical pActivity 5.9
- MAPK8 (mitogen-activated protein kinase 8): biochemical pActivity 8.1
- LRRK2 (leucine rich repeat kinase 2): biochemical pActivity 8.6
- ALK (ALK receptor tyrosine kinase): biochemical pActivity 7.95; cellular pActivity 7.3
- IGF1R (insulin like growth factor 1 receptor): inhibitor; biochemical pActivity 6.85
- CAMK2G (calcium/calmodulin dependent protein kinase II gamma): biochemical pActivity 6.1
- SYK (spleen associated tyrosine kinase): biochemical pActivity 5.9
- JAK2 (Janus kinase 2): biochemical pActivity 6.1
- TAOK1 (TAO kinase 1): biochemical pActivity 5.5
- PRKD3 (protein kinase D3): biochemical pActivity 6.5
- CDC7 (cell division cycle 7): biochemical pActivity 6.5
- DYRK1A (dual specificity tyrosine phosphorylation regulated kinase 1A): biochemical pActivity 6.4
- MELK (maternal embryonic leucine zipper kinase): biochemical pActivity 6.5
- PLK1 (polo like kinase 1): biochemical pActivity 6.7
- MINK1 (misshapen like kinase 1): biochemical pActivity 5.3
- DCLK1 (doublecortin like kinase 1): biochemical pActivity 5.2
- CLK4 (CDC like kinase 4): biochemical pActivity 7.8
- FGFR1 (fibroblast growth factor receptor 1): biochemical pActivity 6.16
- MAPK10 (mitogen-activated protein kinase 10): biochemical pActivity 8.21
- CLK2 (CDC like kinase 2): biochemical pActivity 6.3
- MARK3 (microtubule affinity regulating kinase 3): biochemical pActivity 5.8
- PIM3 (Pim-3 proto-oncogene, serine/threonine kinase): biochemical pActivity 5.9
- SLK (STE20 like kinase): biochemical pActivity 5.8
- CDK7 (cyclin dependent kinase 7): biochemical pActivity 6.4
- SRMS (src-related kinase lacking C-terminal regulatory tyrosine and N-terminal myristylation sites): biochemical pActivity 6.1
- PAK4 (p21 (RAC1) activated kinase 4): biochemical pActivity 5.5
- INSR (insulin receptor): inhibitor; biochemical pActivity 7.4
- RPS6KB1 (ribosomal protein S6 kinase B1): biochemical pActivity 5.4
- MAP2K2 (mitogen-activated protein kinase kinase 2): biochemical pActivity 5.5
- ERBB2 (erb-b2 receptor tyrosine kinase 2): biochemical pActivity 6.68
- PRKG1 (protein kinase cGMP-dependent 1): biochemical pActivity 5.9
- ERN1 (endoplasmic reticulum to nucleus signaling 1): biochemical pActivity 6.07
- AURKB (aurora kinase B): biochemical pActivity 7.8
- IRAK4 (interleukin 1 receptor associated kinase 4): biochemical pActivity 6.7
- PLK4 (polo like kinase 4): biochemical pActivity 8.4
- KDR (kinase insert domain receptor): biochemical pActivity 6.3
- CDK1 (cyclin dependent kinase 1): biochemical pActivity 6.1
- SIK2 (salt inducible kinase 2): biochemical pActivity 6.2
- CDK2 (cyclin dependent kinase 2): biochemical pActivity 5.7
- CAMK2D (calcium/calmodulin dependent protein kinase II delta): biochemical pActivity 6.5
- FER (FER tyrosine kinase): biochemical pActivity 8.0
- DYRK3 (dual specificity tyrosine phosphorylation regulated kinase 3): biochemical pActivity 6.1
- CAMKK2 (calcium/calmodulin dependent protein kinase kinase 2): biochemical pActivity 8.9
- CSNK1D (casein kinase 1 delta): biochemical pActivity 5.2
- ROS1 (ROS proto-oncogene 1, receptor tyrosine kinase): biochemical pActivity 8.3
- LTK (leukocyte receptor tyrosine kinase): biochemical pActivity 8.1
- MAPK1 (mitogen-activated protein kinase 1): biochemical pActivity 6.6
- MET (MET proto-oncogene, receptor tyrosine kinase): biochemical pActivity 6.7
- MAPK14 (mitogen-activated protein kinase 14): biochemical pActivity 5.9
- HIPK4 (homeodomain interacting protein kinase 4): biochemical pActivity 7.0
- RET (ret proto-oncogene): biochemical pActivity 6.4
- BTK (Bruton tyrosine kinase): biochemical pActivity 6.3
- PHKG2 (phosphorylase kinase catalytic subunit gamma 2): biochemical pActivity 6.5
- FLT3 (fms related receptor tyrosine kinase 3): biochemical pActivity 6.1
- STK17A (serine/threonine kinase 17a): biochemical pActivity 5.4
- PDPK1 (3-phosphoinositide dependent protein kinase 1): biochemical pActivity 5.7
- CDK5 (cyclin dependent kinase 5): biochemical pActivity 5.5
- SRPK1 (SRSF protein kinase 1): biochemical pActivity 6.0
- FGFR3 (fibroblast growth factor receptor 3): biochemical pActivity 6.3
- MAPK9 (mitogen-activated protein kinase 9): biochemical pActivity 7.44
- PLK3 (polo like kinase 3): biochemical pActivity 5.7
- BRSK1 (BR serine/threonine kinase 1): biochemical pActivity 6.1
- PTK6 (protein tyrosine kinase 6): biochemical pActivity 7.3

Compound: NVP-TAE 226
